Gene list: Desmoid tumor
Species: Homo sapiens
Database: Enrichr library Rare Diseases GeneRIF ARCHS4 Predictions
Set type: genes associated with a disease
Resource: https://www.ncbi.nlm.nih.gov/gene/about-generif

Genes (200):
ABL1, ACIN1, ACTN1, ACTN4, AKT1, AKT1S1, ANAPC2, ANKRD52, AP2B1, AP3D1, APH1A, ARHGAP35, ATN1, ATXN2L, ATXN7L3, BAG6, BCAR1, BCL9L, BLTP2, CAD, CALR, CAPNS1, CARM1, CCAR2, CDC42BPB,
CENPB, CHD4, CHERP, CHPF2, CIC, CLIC4, CLTC, CLUH, CMTR1, CNOT1, CNOT12, CNOT3, CPSF7, CRTAP, DAG1, DAPK3, DCAF15, DDB1, DHX37, DVL3, DYNC1H1, E2F1, EEF2, EIF3B, EIF4G1,
EIF4H, ERF, FAM120A, FAM168B, FBXL19, FKBP10, FLII, FLNA, FSCN1, FUBP3, GALNT2, GANAB, GATAD2A, GBF1, GCN1, GNB1, GNB2, GPR107, GTF3C1, HCFC1, HDGF, HDLBP, HIRA, HMGXB3, HNRNPL,
HNRNPUL1, HNRNPUL2-BSCL2, HUWE1, ICMT, ILF3, INCENP, INPPL1, INTS1, IPO7, IRAK1, ISY1-RAB43, KDM5C, KHSRP, KIFC1, KIRREL1, KPNB1, LAMC1, LARP1, LASP1, LMNA, LMNB1, LMNB2, LONP1, LRRC59, MGAT4B,
MLEC, MOGS, MPRIP, MYH9, MYO1C, MYOF, NACC1, NCAPD2, NCOR2, NDST1, NELFB, NFE2L1, NIBAN2, NOMO1, NOP9, NSD2, P4HB, PBX2, PCNX3, PES1, PHRF1, PIEZO1, PIP5K1A, PKM, PLCB3,
PLCG1, PLXNA1, PLXNB2, POLR2A, POM121, PRKCSH, PRPF19, PRPF8, PRRC2A, PRRC2B, PSMD3, PTBP1, PTMS, PTPA, PTPN11, PTPN23, RAB35, RAD23B, RANGAP1, RAVER1, RNF40, SART1, SBF1, SCAF1, SCRIB,
SDF4, SEC16A, SEC61A1, SELENON, SENP3, SEPTIN9, SERPINH1, SH3BP5L, SHC1, SLC39A7, SLC4A2, SLC7A1, SMARCD1, SMG5, SMPD4, SNRNP200, SPINDOC, SREBF2, SRRM2, SSRP1, STRN4, SUPT6H, SURF4, SYDE1, SZRD1,
TAF15, TAOK2, TCF3, TLN1, TMEM63B, TPD52L2, TPM4, TRAF7, TRIM28, TRIO, TRRAP, TTYH3, U2AF2, UBA1, UBE2Z, UBTF, UPF1, USP5, VARS1, VCP, WDR1, YBX1, YKT6, ZC3H7B, ZDHHC5
